Pyoverdine iModulon
Pseudomonas syringae pv. tomato DC3000, iModulonDB, dataset modulome

Regulator: PvdS
Function: Biosynthesis and transport of pyoverdine, metal transporters
Category: Exometabolites
Overlap with the known regulon: precision 27%, recall 71%
Method: independent component analysis of an RNA expression compendium
Expression variance explained: 6.04%

Member genes:
- PSPTO_1206: TonB-dependent siderophore receptor [Inorganic ion transport and metabolism]
- PSPTO_1212: DUF3325 domain-containing protein [Function unknown]
- PSPTO_1283: biliverdin-producing heme oxygenase [Inorganic ion transport and metabolism]
- PSPTO_1284: TonB-dependent receptor [Cell wall/membrane/envelope biogenesis]
- pvdS (PSPTO_2133): RNA polymerase factor sigma-70 [Transcription]
- PSPTO_2134: thioesterase [Secondary metabolites biosynthesis, transport, and catabolism]
- pvsA (PSPTO_2135): non-ribosomal peptide synthase/polyketide synthase [Lipid transport and metabolism]
- daT (PSPTO_2136): aspartate aminotransferase family protein [Amino acid transport and metabolism]
- PSPTO_2137: MbtH family protein [Function unknown]
- PSPTO_2138: zinc ABC transporter substrate-binding protein [Inorganic ion transport and metabolism]
- PSPTO_2139: metal ABC transporter permease [Inorganic ion transport and metabolism]
- PSPTO_2140: metal ABC transporter ATP-binding protein [Inorganic ion transport and metabolism]
- PSPTO_2141: zinc ABC transporter substrate-binding protein [Inorganic ion transport and metabolism]
- PSPTO_2142: hypothetical protein
- PSPTO_2143: hypothetical protein
- PSPTO_2144: hypothetical protein [Function unknown]
- PSPTO_2145: PepSY domain-containing protein [Function unknown]
- PSPTO_2146: TauD/TfdA family dioxygenase [Secondary metabolites biosynthesis, transport, and catabolism]
- PSPTO_2147: non-ribosomal peptide synthetase [Secondary metabolites biosynthesis, transport, and catabolism]
- PSPTO_2148: non-ribosomal peptide synthetase [Secondary metabolites biosynthesis, transport, and catabolism]
- PSPTO_2149: non-ribosomal peptide synthetase [Secondary metabolites biosynthesis, transport, and catabolism]
- PSPTO_2150: non-ribosomal peptide synthetase [Secondary metabolites biosynthesis, transport, and catabolism]
- PSPTO_2152: TonB-dependent siderophore receptor [Inorganic ion transport and metabolism]
- pvdE (PSPTO_2153): cyclic peptide export ABC transporter [Defense mechanisms]
- PSPTO_2154: formylglycine-generating enzyme family protein [Function unknown]
- PSPTO_2155: aminotransferase class V-fold PLP-dependent enzyme [Cell wall/membrane/envelope biogenesis]
- PSPTO_2156: pyoverdine-tailoring dipeptidase-like protein PvdM [Amino acid transport and metabolism]
- pvdP (PSPTO_5624): twin-arginine translocation signal domain-containing protein [Function unknown]
- PSPTO_RS11190: DUF1534 domain-containing protein
- PSPTO_2158: efflux transporter outer membrane subunit [Cell wall/membrane/envelope biogenesis]
- macB (PSPTO_2159): MacB family efflux pump subunit [Defense mechanisms]
- PSPTO_2160: efflux RND transporter periplasmic adaptor subunit [Cell wall/membrane/envelope biogenesis]
- PSPTO_2161: acylase [Cell wall/membrane/envelope biogenesis]
- PSPTO_5638: hypothetical protein [Inorganic ion transport and metabolism]
- PSPTO_2601: MFS transporter [Amino acid transport and metabolism]
- PSPTO_2683: hypothetical protein
- PSPTO_3692: TonB-dependent siderophore receptor [Cell wall/membrane/envelope biogenesis]
- PSPTO_4297: hypothetical protein
- sodA (PSPTO_4459): superoxide dismutase [Energy production and conversion]
- PSPTO_4460: tetratricopeptide repeat protein [Function unknown]
- fumC-2 (PSPTO_4461): class II fumarate hydratase [Energy production and conversion]
- PSPTO_5392: hypothetical protein
- pilV (PSPTO_RS29100): shufflon system plasmid conjugative transfer pilus tip adhesin PilV [Cell motility]
- pilM (PSPTOB0007): type IV pilus biogenesis protein PilM [Function unknown]
